Human papillomavirus protein E7 (HPV E7)
Therapeutic Target Database, clinical trial target

Gene: HPV E7
Synonyms: Protein E7; E7
Class: Papillomaviridae E protein
Function: E7 protein has both transforming and trans-activating activities. Disrupts the function of host retinoblastoma protein RB1/pRb, which is a key regulator of the cell cycle. Induces the disassembly of the E2F1 transcription factors from RB1, with subsequent transcriptional activation of E2F1-regulated S-phase genes. Inactivation of the ability of RB1 to arrest the cell cycle is critical for cellular transformation, uncontrolled cellular growth and proliferation induced by viral infection. Stimulation of progression from G1 to S phase allows the virus to efficiently use the cellular DNA replicating machinery to achieve viral genome replication. Interferes with histone deacetylation mediated by HDAC1 and HDAC2, leading to activation of transcription.

Drugs by highest clinical status
Phase 3: VGX-3100 (modulator)
Phase 2: ADXS-HPV; Tipapkinogene sovacivec (modulator)
Phase 1: CIGB-228; KITE-439
